sphingosine N-acyltransferase activity
Drosophila melanogaster, Gene Ontology annotations

Catalysis of the reaction: acyl-CoA + sphingosine = CoA + N-acylsphingosine.

Identifier: GO:0050291
Synonyms: ceramide synthase activity; dihydroceramide synthase activity
Parent terms: is a acyltransferase activity, transferring groups other than amino-acyl groups
Aspect: molecular function
Evidence codes: IBA biological aspect of ancestor; IDA direct assay; IEA electronic annotation; ISS sequence or structural similarity

Genes annotated directly (1):
- schlank (schlank): enables, IDA PMID:19834458; IEA; IBA; ISS PMID:19834458
